# Progressive multifocal leukoencephalopathy

Organism: Homo sapiens
Source: Enrichr library Rare Diseases GeneRIF ARCHS4 Predictions
Set type: genes associated with a disease
Resource: https://www.ncbi.nlm.nih.gov/gene/about-generif

Genes (200):
IL4R, AOAH, PARP14, EFHD2, IL17RA, NBEAL2, OGFR, ARHGAP27, KLF13, SBNO2, IFI30, OSCAR, RAB35, VASP, TNIP1, MGAT1, MPEG1, FBRS, PSAP, PARP12, FERMT3, LILRB2, TGFB1, SLC15A3, ARHGEF1,
DHX58, PLCB2, RELB, PIK3R5, CYBA, TAP1, DNM2, TFEB, WIPF1, NRROS, NCF2, PIK3AP1, CSF2RB, GMIP, OAS2, LAMP1, ARHGAP45, NLRC5, SECTM1, NADK, RUNX3, NOD2, NFKB2, ADGRE5, PPP1R9B,
CCR1, ELF4, ARRB2, CD40, ARHGEF2, RAPGEF1, MX2, TBC1D2B, WAS, PPP6R1, LCP2, TYMP, MYO1G, IL10RA, LILRB4, PTPN1, SEPTIN9, LSP1, PILRA, NFKBIE, MOB3C, IFNGR2, STAT5A, TMEM127, STX11,
LCP1, NCKAP1L, LAPTM5, ANXA11, ADAM8, TLR2, CHMP4B, CYTH1, GRN, LILRB1, MYO9B, TCIRG1, PNPLA6, CTSS, TRIM25, HLA-B, SQOR, ISY1-RAB43, TNFRSF14, ARAP1, STAT6, TYK2, CHST11, STK40, DOCK2,
TEP1, PPP1R18, EMILIN2, ZNF710, LYN, ZC3H12A, TLN1, SIRPA, TNFRSF1B, HELZ2, NCF1, CTSZ, FCGRT, GRK2, CYBB, NINJ1, RHOG, UNC93B1, RASSF5, MSC, ARHGAP30, EHBP1L1, APBB1IP, SMAP2, RNF19B,
AMPD3, GAK, THEMIS2, ACTR3, VAV1, GPSM3, FGR, ELL, ACTR2, PPM1M, SIGLEC9, LILRB3, ARHGAP4, EML3, FMNL1, PTK2B, CORO1A, HCK, ICAM1, CCR5, HLA-E, APOBR, TRAPPC10, BCL3, TICAM1,
RPS6KA1, CD68, AKNA, ITGAX, LGALS9, MSN, MAPKAPK2, STXBP2, WDR1, AP5B1, WDR81, GBP2, PLEKHO2, SUN2, HLA-DRB1, RIN3, NCF1C, CSK, IRF5, PLEKHM2, HLA-A, PTPN6, TLR8, MAN2B1, CYTH4,
SIGLEC1, TRAF1, ADCY7, LITAF, IRF7, SIPA1, RELT, CD4, CD53, TNFAIP2, GNAI2, EHD1, PLEKHO1, MYH9, CAPZB, LRP10, PARP10, SPI1, ALOX5, PIM3, PRKCD, COTL1, CH507-9B2.1, SH3BP1, HCLS1
